# protein tag activity

Organism: Danio rerio
Source: Gene Ontology annotations
Aspect: molecular function
Evidence codes: IBA biological aspect of ancestor

A molecular function exhibited by a protein that is covalently attached (AKA tagged or conjugated) to another protein where it acts as a marker, recognized by the cellular apparatus to target the tagged protein for some cellular process such as modification, sequestration, transport or degradation.

Genes annotated directly: enables, IBA (10):
isg15, nedd8, sumo1, sumo2a, sumo2b, sumo3a, sumo3b, ubc, ubl5, urm1

Identifier: GO:0031386
Synonyms: protein tag; ubiquitin-like protein modifier
Parent terms: is a molecular tag activity
